Phenotype: abnormal fourth pharyngeal arch artery morphology
Species: Mus musculus
Database: Mouse Genome Informatics, Mammalian Phenotype annotations of single-gene genotypes
Description: any structural anomaly of the vessels formed within the fourth pair of branchial arches in embryogenesis
Identifier: MP:0006354
Synonyms: abnormal fourth aortic arch; abnormal fourth branchial arch artery morphology; abnormal fourth PAA
Parent terms: is a abnormal pharyngeal arch artery morphology; is a abnormal fourth pharyngeal arch morphology
Child terms with annotated genes: absent fourth pharyngeal arch artery (3); fourth pharyngeal arch artery hypoplasia (2)

Genes whose perturbation gives this phenotype (18):
- Chd7 (chromodomain helicase DNA binding protein 7): Chd7<Gt(RRR136)Byg>/Chd7<+> PMID:19855134; Chd7<Gt(XK403)Byg>/Chd7<+> PMID:19855134
- Del(16Es2el-Sept5)3Bld: Del(16Es2el-Sept5)3Bld/+ PMID:11242049
- Del(16T10-Hira)4Bld: Del(16T10-Hira)4Bld/+ PMID:11242049
- Ece1 (endothelin converting enzyme 1): Ece1<tm1Reh>/Ece1<tm1Reh> PMID:9649553
- Edn1 (endothelin 1): Edn1<tm1Utj>/Edn1<tm1Utj> PMID:7615798
- Ednra (endothelin receptor type A): Ednra<tm1Ywa>/Ednra<tm1Ywa> PMID:9649553
- Foxc1 (forkhead box C1): Foxc1<tm1Blh>/Foxc1<tm1Blh> PMID:10479458
- Foxc2 (forkhead box C2): Foxc2<tm1Miu>/Foxc2<tm1Miu> PMID:9409679
- Gbx2 (gastrulation brain homeobox 2): Gbx2<tm1.1Mrt>/Gbx2<tm1.1Mrt> PMID:15996652
- Kat6a (K(lysine) acetyltransferase 6A): Kat6a<tm1Avo>/Kat6a<tm1Avo> PMID:22921202
- Ltbp1 (latent transforming growth factor beta binding protein 1): Ltbp1<tm1Veto>/Ltbp1<tm1Veto> PMID:17804598; Ltbp1<tm2Veto>/Ltbp1<tm2Veto> PMID:17804598
- Mrtfb (myocardin related transcription factor B): Mrtfb<tm1Eno>/Mrtfb<tm1Eno> PMID:16204380
- Nrp1 (neuropilin 1): Nrp1<tm1Hfu>/Nrp1<tm1Hfu> PMID:10518505
- Pax9 (paired box 9): Pax9<tm1Rbal>/Pax9<tm1Rbal> PMID:34615475
- Plxnd1 (plexin D1): Plxnd1<tm1Joe>/Plxnd1<tm1Joe> PMID:15239958
- Smad7 (SMAD family member 7): Smad7<Gt(YHC053)Byg>/Smad7<Gt(YHC053)Byg> PMID:23011393
- Tbx1 (T-box 1): Tbx1<tm1Pa>/Tbx1<+> PMID:11242110; Tbx1<tm1Bld>/Tbx1<+> PMID:11242049; Tbx1<tm1Bld>/Tbx1<tm1Bld> PMID:12858556; 1 more
- Vegfa (vascular endothelial growth factor A): Vegfa<tm1Pec>/Vegfa<tm1Pec> PMID:12539040; Vegfa<tm4Pec>/Vegfa<tm4Pec> PMID:12539040

Further genes annotated to more specific terms (1):
Ripply3
